# congenital myasthenic syndrome 6

Organism: Mus musculus
Source: Rat Genome Database disease ontology annotations
Evidence codes: IAGP association of genotype and phenotype; ISO sequence orthology

A congenital myasthenic syndrome characterized by autosomal recessive inheritance of a presynaptic defect resulting in onset of muscle weakeness in infancy or early childhood and a tendency to have sudden apneic episodes that has material basis in homozygous or compound heterozygous mutation in the CHAT gene on chromosome 10q.

Genes annotated directly (1):
- Chat (choline O-acetyltransferase): IAGP from MouseDO; ISO from CTD; ISO from OMIM; 1 more | susceptibility, ISO PMID:11172068

Identifier: DOID:0110671
Synonyms: CHAT-related condition; CMS1A2; CMS6; CMSEA; CMS Ia2; congenital myasthenic syndrome 6, presynaptic
Parent terms: is a autosomal recessive disease; is a congenital myasthenic syndrome; is a myasthenia gravis; is a Apnea
